Organism: Drosophila melanogaster
Source: FlyEnrichr library GO Biological Process GeneRIF Predicted zscore
Set type: genes predicted for the term from their co-expression with genes already linked to it

Genes (36):
- slpr (slipper)
- Nup154 (Nucleoporin 154kD)
- elg1 (enhanced level of genomic instability 1)
- Blm (Bloom syndrome helicase)
- del (deadlock)
- mnb (minibrain)
- ADD1 (ADD domain-containing protein 1)
- Sas-4 (Spindle assembly abnormal 4)
- Top1 (Topoisomerase 1)
- Acf (ATP-dependent chromatin assembly factor large subunit)
- yem (yemanuclein)
- Girdin (girdin)
- mu2 (mutator 2)
- Ranbp21 (Ranbp21)
- srl (spargel)
- Marcal1 (Marcal1)
- Ran (Ran)
- Bub1 (Bub1 kinase)
- CycE (Cyclin E)
- gwl (greatwall)
- Pcl (Polycomblike)
- H (Hairless)
- dup (double parked)
- Nup358 (Nucleoporin 358kD)
- nito (spenito)
- rig (rigor mortis)
- Rox8 (Rox8)
- Cenp-C (Centromeric protein-C)
- Nup153 (Nucleoporin 153kD)
- Bap170 (Brahma associated protein 170kD)
- Set8 (SET domain containing 8)
- msl-1 (male-specific lethal 1)
- E(bx) (Enhancer of bithorax)
- hang (hangover)
- asp (abnormal spindle)
- woc (without children)

Gene list: histone H2A phosphorylation (GO:1990164)
